Organism: Homo sapiens
Source: Human Phenotype Ontology gene annotations

Genes with this phenotype in their diseases (1):
- GATA4 (GATA binding protein 4): testicular anomalies with or without congenital heart disease (OMIM:615542, 1/3)

Phenotype: Corpus cavernosum hypoplasia
A developmental anomaly characterized by undergrowth of the corpus cavernosum.
Identifier: HP:4000094
Parent terms: is a Abnormal corpus cavernosum morphology
